Organism: Homo sapiens
Source: Harmonizome dataset GO Molecular Function Annotations
Set type: molecular function
Association: gene-molecular function associations from curated gene annotations
Measurement: association by literature curation

Genes (23):
AXIN1, CARD10, CD3E, CD3G, DEDD2, DLG5, G3BP2, GRIP1, GRIP2, HOMER2, LDLRAP1, MAGI2, MAPK8IP3, MMS19, NCK1, NCK2, NUP62, RGS14, ROPN1B, SHANK1, SHANK2, SHANK3, SPAG9

Gene set: receptor signaling complex scaffold activity
Functions to provide a physical support for the assembly of a multiprotein receptor signaling complex. (Gene Ontology, GO_0030159)
Link: http://amigo.geneontology.org/amigo/term/GO:0030159
